# heme B biosynthetic process

Organism: Gallus gallus
Source: Gene Ontology annotations
Aspect: biological process
Evidence codes: IEA electronic annotation

The chemical reactions and pathways resulting in the formation of heme B, a Fe(II) porphyrin complex readily isolated from the hemoglobin of beef blood, but also found in other proteins including other hemoglobins, myoglobins, cytochromes P-450, catalases, peroxidases as well as b type cytochromes.

Genes annotated directly: involved in, IEA (7):
CPOX, HMBS, FECH, PPOX, UROS, ALAS1, UROD

Identifier: GO:0006785
Synonyms: haem B biosynthesis; haem B biosynthetic process; heme B anabolism; heme B biosynthesis; heme B formation; heme B synthesis
Parent terms: is a heme biosynthetic process
